Organism: Rattus norvegicus
Source: Rat Genome Database disease ontology annotations
Evidence codes: ISO sequence orthology; ISS sequence or structural similarity

Genes annotated directly (1):
- Atrx (ATRX, chromatin remodeler): ISO from CTD; ISO from OMIM; ISO from ClinVar PMID:10204841; 4 more

Disease: alpha thalassemia-X-linked intellectual disability syndrome
A syndrome characterized by a variable phenotype including distinctive craniofacial features, genital anomalies, hypotonia, and mild-to-profound developmental delay or intellectual disability, and alpha thalassemia that has material basis in mutation in the ATRX gene on Xq21.
Identifier: DOID:0110030
Synonyms: alpha-thalassemia/intellectual disability syndrome; alpha-thalassemia-mental retardation syndrome, nondeletion type; alpha-thalassemia mental retardation syndrome, non deletion type, X-linked; alpha-thalassemia-mental retardation syndrome, nondeletion type, X-linked; alpha-thalassemia-mental retardation, X-linked; Alpha-thalassemia X-linked mental retardation syndrome
Parent terms: is a X-linked dominant disease; is a alpha thalassemia; is a syndrome; is a X-Linked Intellectual Developmental Disorders
